# PMC7982634 F3

Organism: Homo sapiens
Source: Enrichr library PFOCR Pathways 2023
Set type: genes read from a pathway figure of a published paper
Resource: https://pfocr.wikipathways.org/

Genes (10):
- BAD (BCL2 associated agonist of cell death)
- CASP9 (caspase 9)
- GATA4 (GATA binding protein 4)
- GSK3B (glycogen synthase kinase 3 beta)
- MDM2 (MDM2 proto-oncogene)
- PDK1 (pyruvate dehydrogenase kinase 1)
- PLP2 (proteolipid protein 2)
- PTEN (phosphatase and tensin homolog)
- RICTOR (RPTOR independent companion of MTOR complex 2)
- RPS6 (ribosomal protein S6)

Study: PMC7982634
